Organism: Danio rerio
Source: Alliance of Genome Resources disease annotations
Evidence codes: IEA electronic annotation

Associated genes (1):
- mkks (MKKS centrosomal shuttling protein): implicated via orthology, IEA based on MKKS (Hsa), Mkks (Mmu)

Disease: Bardet-Biedl syndrome 6
A Bardet-Biedl syndrome that has material basis in homozygous or compound heterozygous mutation in the MKKS gene on chromosome 20p12.
Identifier: DOID:0110128
Synonyms: BBS6
Parent terms: is a Bardet-Biedl syndrome
